GO term: regulation of acute inflammatory response
Species: Macaca mulatta
Database: Gene Ontology annotations
Description: Any process that modulates the frequency, rate, or extent of an acute inflammatory response.
Identifier: GO:0002673
Parent terms: is a regulation of inflammatory response
Regulates: regulates acute inflammatory response
Child terms with annotated genes: Factor XII activation (1); negative regulation of acute inflammatory response (1); positive regulation of acute inflammatory response (13); regulation of acute inflammatory response to antigenic stimulus (5); regulation of acute inflammatory response to non-antigenic stimulus (2); regulation of fever generation (5)
Aspect: biological process
Evidence codes: IEA electronic annotation

Genes annotated directly: involved in, IEA (4):
LRP1, DNASE1, DNASE1L3, FFAR2

Further genes annotated to more specific terms (16):
C2CD4A, C2CD4B, CCR7, F12, IL6, INS, LOC708732, MAMU-E, PARK7, PLA2G2D, PTGES, PTGS2, TNF, TNFRSF11A, TNFSF11, ZP3
